Organism: Homo sapiens
Source: GTRD 20.06 (part 3 of 4)
Method: at least one ChIP-seq meta-cluster of the factor in the promoter, -1000 to +100 bp from the transcription start site

Bound genes, continued:
PAXBP1, DSTYK, MIR210, PSRC1, USP10, PIGT, FHOD1, GSK3A, ICE1, APTX, CTNNBL1, SAV1, NAGLU, SMOC1, MRPL17, CORO1A, MRPL35, Metazoa_SRP, SLC2A8, HACD2, AC138512.1, AMPD2, ENSG00000232912, SLC9A7, LTO1,
AP004609.3, SNX7, PIPOX, AP006621.1, PLGRKT, OSGIN2, TMEM198B, ARSD, KCNJ11, RHOU, PDZD7, PPP2R5D, CNN3, OGT, ZNF675, H2BC21, CCDC146, PHLDA1, ENSG00000064489, ESYT3, ENSG00000256030, AP3S1, GABPB1, ZC2HC1C, CCNYL1,
RORA-AS1, PADI2, PIP4P2, PPP3CC, KDM2A, PRLR, FNBP1, FAM162A, ANKRD42, LAMTOR1, CD320, PIGA, G6PC1, PRMT2IP, IGF2BP1, PLS3, GNB1L, ENSG00000259132, PLEKHO1, RBM34, P4HB, RPL39, CPNE8, PEX11A, RAB30-DT,
CDK13, PSMD12, ESPNL, FIBP, RCOR1, FBXL6, FLJ13224, ASB1, SNORC, RFFL, SNORD95, GTF2IP12, SLC9A1, ANKRD37, NDRG3, F12, CENPX, ZNF507, SP110, LIN28B, RCHY1, AC245014.1, FAM43A, CREBRF, PBRM1,
NUDT2, RMND1, MIF4GD, ENSG00000258186, BRME1, TOM1, INHBE, TEAD4, UAP1, AIG1, SLC38A9, ARID3B, MYO1C, TUT1, CAMKK1, PWWP2A, TBCEL, AARS2, UBN2, ENSG00000279086, HIPK1-AS1, ENSG00000231881, OBSL1, MCUR1, MARCHF6,
MPV17, ENSG00000169093, PCCA, PTBP2, LINC00886, ANKZF1, CNOT3, ZNF516, PSMG3-AS1, FAM174C, PSMA1, EPO, GRB14, RAD51, KRT18, CHN2, YY1, PMPCB, RHEX, LINC01270, RFESD, PPM1M, CCDC9, PHC1, SDR39U1,
MLH3, RFC3, EMD, MIR5188, PARN, H2AJ, CCDC88B, XRCC6, NHP2, HAUS5, SNORA16A, SNORD58B, TSPYL4, RNF187, AC008440.3, ENSG00000272657, GPR176-DT, RFNG, HCFC1R1, IGF2BP3, ENSG00000215067, AC090360.1, COL27A1, NEK8, PCF11,
CRIM1-DT, HP1BP3, AC063962.1, AP1S3, ZNF670, URGCP, ACAP1, PRKD3-DT, RPTOR, AP001893.3, AC013549.3, VESTAR, UPP1, PUS10, WASH2P, AL109923.1, THTPA, MIR210HG, TRIM4, LOC124902453, ARPC3, SPEF2, FAM117A, INTS3, BMPR2,
HDAC6, HES4, LOC101927993, ZNF500, RNF214, ZBTB11, DENND3-AS1, CCM2L, OCRL, ZCCHC4, BOLA3, ABCF3, ZNF585B, DHX57, ECE1, ISOC1, ENSG00000276141, SEZ6L2, ELF1, BPTF, IL4I1, SGF29, TAF5L, LINC01549, AC026691.1,
RNU6-745P, EXO1, COPG1, SHCBP1, CIDECP1, TOMM20, PES1, NUP133, DENND2B, SPIN3, IZUMO4, NPAT, GPI, LBHD1, LARGE2, ASTN2, COX7A2L, UBE2V2, MYO15B, TYMP, SLU7, FAM217B, ERLIN2, MCF2L, PNPLA2,
MLLT10, NHERF1, SAFB2, MAPK8, FOXA2, ATP6V1E2, NBPF19, LINC01101, DHX35, MGAT1, SDCCAG8, TTC4, ATPSCKMT, ENSG00000237601, NUP107, NCKAP1, COLGALT1, LOC105377155, RBM14, ENSG00000282682, NLE1, TRAM2, TARDBP, TMC7, MRPL13,
ENSG00000261071, MED15, ZFAND2B, AC017100.1, RPL27A, MRPL4, EXD1, ANKRD44, RPS15, CC2D1B, MRPL20-AS1, R3HCC1, MIR4449, LRP11, DNAJA1, CTNS, ENSG00000254678, ACVR1, QSOX1, RNMT, SLC35A5, AC074050.2, SDHAP1, SLC2A10, POLR2D,
YIPF4, MED13, ABLIM1, GPSM2, SLC38A4-AS1, WDR45, SPTBN1, RAB2A, ERLIN1, MCM4, VDAC2, ENSG00000252139, INPP4A, P3H4, CENPF, DMAC2, EOLA2, ADGRA3, TF, SGO2, MIR6508, MNT, C7orf25, FAM47E-STBD1, RPS19BP1,
HACL2, TMEM147-AS1, HCG20, SLC25A12, SNHG17, CCPG1, RTF1, AC092171.4, SAPCD2, THAP4, ENSG00000214369, EDEM1, RRAS, H1-4, HERPUD2-AS1, SLC12A2, DGKQ, CENPV, SMC1A, MTERF2, AL133396.2, FAM111B, ACY1, AC073283.2, PRRG2,
APOOL, NDUFB3, ANO10, PMPCA, JUN, SPG11, MTHFD1L, AC010336.1, DDX19B, AF213884.3, MIMT1, ARK2N, PMS2, TSEN34, ENSG00000223508, FDXACB1, ENSG00000260000, MTMR12, PDZD9, MILIP, TUBB3, VEGFA, ENSG00000261645, ACOX1, ENSG00000255045,
PDCD6IP, DNAJC9-AS1, ZNF596, DENND4C, XPOTP1, MTURN, DOHH, SLC22A31, WNT2B, STAMBP, BORA, PNPLA8, ENSG00000256407, ZNF761, ALAD, POGLUT3, METTL25B, LAMP1, SOCS1, APOH, PDLIM1, TNFAIP3, NSG2, GPR108, TMC6,
ENSG00000272162, FAM76B, ECHDC1, ENSG00000203546, TMEM11-DT, NCAPD2, APC, POLG, SOX13, ENSG00000276116, ZKSCAN1, YPEL3, ANKRD12, USP12, SEH1L, NEXN, KLHL12, FAM86B1, ENSG00000225727, COG5, ENSG00000283196, TUT4, ABCG5, PIGZ, NFRKB,
ANAPC10, LZIC, RCBTB1, RRP12, TESK1, ZDHHC24, LUC7L, EEIG1, ENSG00000272645, SUGCT, HS1BP3-IT1, ZFAS1, GTPBP6, FAM86EP, HAGH, C1orf122, GIT2, HHAT, ENSG00000228835, GAR1-DT, SEMA3B, ENSG00000236519, DNAAF4, IFI27L1, TMED9,
ZNF263, TRAPPC10, TBC1D20, ENSG00000258384, SF3B3, TMEM128, SMIM30, TMEM179B, IRAG1-AS1, AC009309.1, CUL1, AL356859.1, OSBPL9, AGPAT5, TAF3, ENSG00000237854, ZNHIT2, MARS1, NUDT16L1, FCF1, CCDC47, DIAPH2, ZRANB2-DT, SYPL1, AL596094.1,
PSMA4, TTC3, PNN, CCDC117, FGD4, GLRX2, RNU11, SLC17A2, KAT2B, DIP2B, GUCD1, ENSG00000253917, TIMM10B, CDK8, FDX2, GRB7, CNOT11, ERAP1, PAK1IP1, MCM8, LDHD, DCK, ENSG00000267618, TMEM167A, AKAP10,
SINHCAF, AHCTF1, KDM4C, AC087623.2, ARHGAP17, ZNF561, ENSG00000228782, SPMIP4, UBE2J1, FOXA1, NBEAL1, DOP1B, ENSG00000258504, MCAT, DNAJA2, SNHG32, UBB, MSI2, KCTD21-AS1, TBC1D13, KCTD9, ZNF710, MBNL1-AS1, ENSG00000271853, ARL2BP,
ICE2, PLAA, ZNF491, DQX1, MGAT2, KIAA1671, AL157813.1, AC135178.4, UFSP1, TMEM52, DUS2, CASP10, RNVU1-14, GSE1, BPIFB2, ZIM2, RBM12B-DT, DLG2, NAA40, ENSG00000228350, PNO1, SEC11A, SCAF8, LINC01012, TYSND1,
TARS2, SEC23A, ENSG00000272523, IGF2R, RPS6KA3, ESCO1, CDR2, PITPNC1, ARMC7, SEC61A1, PGS1, ZKSCAN8, TMEM222, MED8, LINC01128, CDC27, TOMM20L, GGCTP1, ENSG00000270136, AC239799.1, ARL1, TBX10, ELP1, FAM120A, PRR13,
BRWD1, ZNF658, NSMF, BYSL, ZNF300, ENSG00000267477, CCN2, ENSG00000269145, BRD2, ENSG00000228293, VMA22, MORF4L2, ENSG00000223653, AMD1, AC093904.1, ENSG00000248740, RNU4-1, CAAP1, RPL14, ENSG00000255513, CD72, NCAPD3, ESCO2, ENSG00000228624, MIR3195,
LOC101927609, SEC14L1, PLXNC1, TM2D3, HDAC4, SPC24, ODAD4, RPS6KA4, FRRS1, ACTN1, ZPR1, HASPIN, AKR1B10, PDCD10, TACC3, RALGPS2, EMBP1, PRIM2, RALB, SLC67A2, ADAMTSL2, DSG2, ESPN, TSNAX, MIR4713HG,
RNF144B, ZNF865, ALDH3B1, PABPC1L, CITED4, DUSP3, AL117332.1, ENSG00000224032, YIPF5, USP2-AS1, COA6-AS1, NEMP1, MRPL45, TMEM186, YIPF7, AL157400.5, RIPK4, BCAR3, LOC101929566, LINC00574, IRX3, ZNF136, RBM45, SULT2A1, AL034428.1,
KMT5B, NUP85, UBTF, ANKS1A, SLC30A6, ENSG00000272562, TNPO2, WHR1, EIF4G2, IDUA, CRACR2B, VPS37D, PMEL, ZNF331, SKOR1-AS1, PIM3, SLC44A3, ARIH1, ZBTB48, VCF2, STAU1, ZNF195, REEP2, AL050403.2, DTYMK,
MTBP, RP2, TMEM39B, NBPF15, PACC1, HCFC2, HNRNPU, USP16, PLSCR3, ENSG00000275468, TIA1, ENSG00000251685, ZNF43, ENSG00000228903, TSC22D2, ZNF518A, SEC13, ZC3H4, SLK, ARF1, C19orf53, TMEM38A, ATP5MF-PTCD1, LIN52, LUC7L3,
LOC283683, NOP2, LSM7, TRIM13, RFT1, STAG3L5P, PIGK, DDX39A, MIR641, BTBD3, AC008406.3, SLC44A1, DCP1B, INO80B, CFDP1, SAXO4, EIF4EBP2, FAM107B, CCDC85C, JMJD6, RMC1, TTC41P, G3BP2, NAA16, AC078929.1,
CABLES1, MRPS5, SLC39A10, DSTN, GNRHR2, PTP4A2, ADAT1, PNPO, WDTC1, TMEM101, SNORD13, DHTKD1, ENSG00000257800, CAMTA2, GNAL, AK9, DDX59-AS1, CAPS2, MRPS10, LGALS1, MRPS35, AL353747.2, KDM5D, AC104564.4, DNAJC18,
UBE2D3, SLC31A2, TMEM45A, USP20, AGPAT3, BCKDK, CCDC191, TMEM167B, NCOR2, CHCHD1, TRAM2-AS1, HTT, MT1F, ENSG00000275674, GOSR1, AC084018.1, LINC01485, NAA60, TMEM50B, CLPTM1, QTMAN, DCPH1, ENSG00000233098, COL16A1, WARS1,
F2R, IDE, AJUBA, MSANTD2-AS1, FNDC3B, YAF2, MORC2, AKAP11, ANKRD40, AC067930.1, NMRK1, EIF1AX, ASGR2, NKIRAS1, ENSG00000267110, PDK1, SCP2, BCL10, KIAA0753, BIRC3, SNORD55, STX7, NEMF, KIF22, ZNF2,
AC008764.6, POU2AF1, EIF3B, EML5, DNASE1, AFTPH, ANO8, COQ3, MRPL24, LL0XNC01-250H12.3, PURPL, TXNDC15, EIF4EBP3, UBAC1, DUSP14, AP4E1, SF3B2, AC090607.5, SPATA41, PPM1H, C1orf198, ITPR1, LINC01558, AP000781.1, CEP170,
ENSG00000276185, HMGXB4, NCOA4, LINC02980, RBM39, AC135050.5, HEATR1, FAM8A1, SLC39A5, ZNF625, CAPRIN2, AC027601.3, SASH1, EIF3F, CA9, PSMC4, AC068831.6, POLR2M, RNU6-728P, LINC02363, CHST12, EIF2S1, IFRD1, ZNF267, TELO2,
KLHL27, VMAC, KDELR2, ENSG00000267629, AC012306.2, ZDHHC8, RPS21, ENSG00000270673, KSR1, TMEM150B, STX3, CDK6, MCM3AP, ENSG00000229388, NPM3, NUP50-DT, UBXN2B, RABEPK, TBK1, EIF3E, PPM1A, KRCC1, ALG11, LOC102723834, GHRL,
ENSG00000227110, CWC15, AC009812.1, RUNDC3A, NME2, SLC25A3, PHF20L1, TMCO4, SERINC5, ENSG00000261002, MEIS1, DDX51, EIPR1, MAPKAPK5, ZNF432, NDUFV1-DT, ZNF268, MBD3, ENSG00000276470, MAN2A2, RIOK1, ZNF680, WWTR1-AS1, GDF9, ATXN7L1,
GPHRA, AC011498.1, ENSG00000234690, CCNB1IP1, MINDY1, TP53TG1, ENSG00000257878, USP31, AC027031.2, GTF2H3, KANK1, AC009961.1, HMGB2, MAGOHB, ENSG00000218617, PMS2P7, PRDX1, SORT1, ITGB1BP1, CARHSP1-DT, DGAT2, LCOR, TXNDC17, ENSG00000237436, ZCRB1,
RNY4P10, RPUSD2, LOC124904642, CCNG2, PROZ, DMTN, STAM, ZNF367, NOL6, RPS5, NDUFAF5, NAPEPLD, B9D1, RFK, SLC19A3, ZFHX3, BAIAP2L1, ELAVL1, GART, PSTPIP1, NDUFB2, FLNA, DCUN1D1, AIFM1, RPL21,
AUP1, ARL6IP6, ENSG00000280426, UBE2W, POLE3, TMED1, RBMX2, LRP2BP, ENSG00000168852, PAFAH1B2, LOC105372430, C5orf34, SGK3, EDF1, CASP4, DDX17, ZNF843, ELP5, PDE4D, UBE2F-SCLY, BBS1, ENSG00000228816, TCTN1, ZMYND12, KLHL20,
MED29, AL161756.1, TAX1BP3, RBBP7, ENSG00000231113, ZNF704, RNU7-27P, SOWAHC, RAD21, ENSG00000283635, TACO1, ZNF594-DT, PPP3CB, CAP2, RAD1, BUD31, TM6SF2, TRIM24, LYSMD1, ZMPSTE24, ENSG00000233825, ENSG00000236591, LAMB2, LOC105372988, MAGED1,
COPRS, ACTR3B, CPSF3, SRBD1, NDUFS7, ENSG00000280367, TSPAN3, ENSG00000230415, ATOSB, AP003119.3, AUTS2, SLC66A2, SYCE3, HCG27, LOC101928053, MDN1, TNFRSF10A-DT, ZNF678, MRTFB, SYNGR4, ENSG00000224157, TBC1D8B, SEM1, PLK3, RSRC1,
ZNF554, B4GAT1-DT, MFSD12, TMEM234, IFNGR1, C11orf68, SLC35B2, VPS33A, KCNH6, KBTBD7, C1GALT1C1, PGC, MRM3, MRPL14, TMEM14A, GARNL3, FBXL15, C1D, AC134682.1, CWC22, TLL2, ARRB1, ENSG00000226803, ATP6V1A, FEN1,
TAF7, RPL13, SLC16A1, ACOX2, SELENOOLP, ENSG00000272721, ZNF738, LPCAT1, PRPF39-DT, DYRK2, GTF2A1-AS1, NETO2, SPRY1, ZNF775, TYK2, BOD1L1, MAML3, ABCD3, ENSG00000237361, POLI, PRPSAP2, WHAMM, MBOAT7, GARIN2, RNF6,
DNPEP-AS1, CPSF7, ARHGEF12, SYNJ2BP-COX16, ENSG00000255292, ENSG00000260537, RTN4, SLC17A9, AC016257.1, SLC44A3-AS1, CAPN1-AS1, AL035427.1, ENSG00000258311, PLK4, UQCC1, NDST1, VCF1, NDUFB7, ENSG00000230185, POR, ATP1A1-AS1, RPS26, BABAM2, BICD1, FBXL19,
SLC15A4, MRPL36, TRIM8, UBE2S, LPP, ZMYM1, RAP2C, STC2, ATF7IP2, TFAP4, SLAIN2, BTK, PUM2, OGDHL, DUSP11, ZSWIM8, EVL, C2CD5, TMEM60, ENSG00000279491, RAD51D, PRCC, ENSG00000236514, CNTNAP1, SAP30-DT,
NQO1, ENSG00000250049, ZNF580, CCDC88A, ZSWIM7, ZC3H14, PNPLA4, CNIH2, GCLC, ATP7A, TPX2, PDP1, ENSG00000230091, PHF12, LRRC47, AKAP17A, MRPL1, CLPB, PLPBP, SLC25A16, ENSG00000248925, SEPHS1, NUDT8, HS3ST2, H4C3,
DECR2, HNRNPC, REL-DT, MRPS2, CSKMT, RCL1, ESF1, ATP5MC2, RBM10, PAM16, GET4, ENSG00000260404, NUDT7, ENSG00000267022, MAGI2, ZDHHC21, REXO5, NPPB, GUSBP11, ADAP2, BCL2L2, IL9RP4, GPSM1, STX4, SLC25A30,
HELZ2, ENTR1, AL160313.1, ZNF706, RPL8, KANTR, THAP7-AS1, CARS2, DHPS, LENG1, LOC124900193, ELOVL7, MTMR2, C19orf38, AC025766.1, BRF2, PREP, GRK3, FAM86C1P, ASAH1, UTP4, DENND1A, PCGF3-AS1, FKBP2, RUSC1,
ENSG00000242198, ABCC6, CEP70, MYL12A, MRPL27, AC009163.7, NEDD4, GRK3-AS1, GPATCH4, ZNF165, PWP2, ACTN4, MCM7, ARHGAP11A, ENSG00000271741, KCTD6, ZNF8, NCAPD2P1, RGL3, ERAL1, ANAPC7, NDUFV1, LOC100507250, DFFA, SDC1,
ZNF8-ERVK3-1, MIR3659HG, CTDSP1, AC015912.3, MIATNB, DAG1, AC005280.1, SERPINA6, FAM53B, UBAP2, TMEM106A, LCMT2, DHX30, B4GALT6, SNX33, SUSD2, ENSG00000248503, LINC01909, CHCHD10, ZNF121, NISCH, PI4KB, MTSS2, CDON, RAD23B,
FAF2, PUM3, NPC1L1, CENPK, CRTC3-AS1, APPBP2, NXN, NDUFA6, NUBPL, SNORD60, ENSG00000245552, DNAJC27, ZNF264, BOLA3-DT, ATN1, USP39, KALRN, C15orf40, B4GALT5, KLF11, RNU2-63P, AC007637.1, ARRDC3-AS1, OSER1, TWF2-DT,
LTV1, TRMT44, PICALM, ANAPC16, ENSG00000234535, PIH1D2, SIVA1, NPPA-AS1, MRPL54, TERF2, PPP2R3A, YWHAQ, ENSG00000196605, RPS23, ABHD10, DNAJC16, LOC124903031, RGCC, MYSM1, PDE2A, KDM4A, TNFRSF10C, SLC20A2, HSD17B12, RLF,
TCHP, CHCHD5, CA14, GORAB, DNAJC1, AKAP7, EFCAB14, USP28, SURF6, MCM6, ENSG00000255236, ENSG00000229766, EGLN2, NCOA5, COA3, SHLD2, SREK1, AL732314.6, LIPT2, PITX1, RNVU1-6, MYG1, NRSN2-AS1, ABLIM3, METAP1,
ENSG00000246982, TSPAN12, RRM2B, RPL17-C18orf32, COPS9, RAB37, YAE1-DT, R3HCC1L, HK2-DT, ZNF252P, DDX25, TMEM126B, SMAD2, SMARCA4, FLJ30679, MAP3K10, RNASEH2C, HLF, GSEC, ZNF778, MRPL21, ZNF703, TMEM14B, NMNAT3, MDP1,
TRCR1, HNRNPR, PEX3, SLC40A1, INTS14, TOR1AIP1, CXorf58, PIK3IP1, EIF1, PARK7, ZFX, DHCR7-DT, ALKBH7, BCDIN3D, ZNF33B, HCG15, LEMD3, CTHRC1, HISLA, UFC1, VRK3, MOB3A, ENSG00000258999, ENSG00000236269, SLC9A8,
C8orf82, YBEY, AHNAK, TMEM161B-DT, RAB11FIP1, OFD1, METTL25, STEAP1, DNAJC10, SCLT1, EFNA1, BLMH, CFAP61, EXO5, AC109322.1, IFI6, AC118553.1, RPS12, SDAD1, LOC124903567, THEM4, INO80B-WBP1, UICLM, HOXA4, CPSF4,
ANKRD36, ATP5F1E, FAM169A, HDIP1, CDC42SE2, ROGDI, PEBP1, HDAC7, OTUB1, HS2ST1, SLC35G1, RBSN, EFTUD2, RPUSD1, GDF15, SLC2A1-DT, SARDH, ANKRD10, PDGFC, DDX54, SACK1G, PLEKHO2, ENSG00000267059, PBK, LPIN2,
ZNF484, DDX55, SORL1-AS1, XYLB, CALR, RNF138, PUSL1, AC010976.1, GUSBP2, AP000347.2, WDR36, ANKHD1, CD2BP2, PRNP, ZNF383, KIF4A, LARP4B, ENSG00000267422, GBX2, FAM168B, ENSG00000277524, MMADHC, AP001160.3, BUD23, CHMP2B,
CYBA, CSTB, PRDX6, BARHL1, CCNY, CPLANE1, KIF13A, EXOSC7, SNRPB, CARHSP1, ENSG00000263293, ENSG00000255198, DDX59, GATAD2A, SLC25A28, CADM1, PLEKHA3, ENSG00000261459, GGACT, FRMD6-AS1, GLUD1P3, OGFOD1, AC005921.2, CTR9, AC012358.3,
ENSG00000270419, ZNF395, DDX56, ENSG00000246334, PWWP3A, ENSG00000263620, ATIC, AACS, ASPHD1, AL645941.1, CFAP20, PCNX3, AFF1, PIP4K2B, MED10, ACBD5, ENSG00000258924, YBX1, CNBP, LIG1, ELOVL2, MTRR, AC078802.1, RPL18, TMEM80,
PARP3, LINC00612, EI24, OS9, ZNF66, ZNF202, TM4SF5, FOXM1, SBF2-AS1, AC008735.2, ANKRD11, TXNDC12, PTCD2, CIP2A, GALNT2, ABCA11P, USP7, YKT6, RWDD2A, FBXL12, ENSG00000257839, LRRC37B, TCEA2, ARRDC3, AL138831.2,
PLLP, RNF43, CFAP119, DUS3L, ENSG00000254233, ENSG00000235354, MIR4258, UBXN1, ZNHIT3, LOC115308161, POLR3D, PHB1, HSPB9, PPP2R2A, STK26, PPP1R3E, ZFAND1, NDEL1, GMEB2, PSMD9, GALK2, AL358613.2, AVPI1, UGDH-AS1, PPP1CB,
NFATC3, ENSG00000252192, ENC1, CRYBG1, TDRKH, NMT1, AC244453.2, DYRK3, SLC35E1, CLEC16A, CCDC157, ENSG00000267001, ATP6V0E2, NDUFAF1, TIGD2, LRRC57, MYO6, MRPS16, CEP68, ENSG00000182057, ZNF773, FAM234A, DNAH10, PRKD2, CTSA,
AC130343.2, AP3B2, TMEM177, ZNF273, SDF2L1, ENSG00000229273, ENTPD8, CBR3-AS1, FUT8, TOP2A, SPATA24, PARVB, SERPINF1, IKZF2, KANSL1, VPS33B-DT, HEXA, PAFAH1B1, POLE, PKLR, RRS1-DT, C16orf86, CBLB, RDH10, ENSG00000267740,
ZNF696, APLP2, VAC14, ANXA2R, LTN1, GCKR, H2AX, SCYL2, BIRC5, CCDC68, EPB41L5, IQSEC1, RAI14, HARS1, ENSG00000264093, KLHDC1, TAF11, PRXL2A, DPAGT1, ASH1L, COLEC11, LRRC75B, TNRC6A, RDH11, CHM,
PHLDA3, KXD1, PNPT1, TRIM47, ENSG00000258017, NDUFA3, CEBPB-AS1, DNAJB9, KLF7, NSUN6, MACROD1, EIF2AK3, PRICKLE3, SLC19A2, E4F1, DPH6, PTGES3, SBNO2, ENSG00000188002, BUD13-DT, AL023806.1, SERPINE1, AC133550.3, TATDN3, GTF2B,
DIAPH3, SLC25A42, SLC27A3, RNF213, SLC5A6, VCP, TUBB, COMMD10, MAPRE2, WDR62, ENSG00000274874, RPS18, ETV3, HRAS, AC010735.2, MAP2K3, ENSG00000227262, UQCC3, MALSU1, FOXO3, ETS2, PDPK1, HSPB6, EIF3J, AC124861.1,
ENSG00000269095, H2AZ2, TTC38, PLD3, EPN1, PPCDC, LINC02709, UXT-AS1, TMUB1, RPL10P15, ZDHHC4, MIR22HG, COPS4, SRP68, DENND3, CETN2, COL9A2, RAPGEF3, NPC1, KIF14, SC5D, NDC80, CCNA2, ENSG00000237753, SLC25A5-AS1,
ATP5MK, AC004233.1, MACO1, AC124276.1, NSRP1, MPHOSPH8, ENSG00000260493, THAP9, FAM110A, SMURF1, IPO4, PSMB9, WSB2, TAFA2, HGD, RPS25, ENSG00000260352, RRP36, HERPUD1, PPP1R16A, CXADR, DGAT2-DT, ENSG00000256861, AL162595.2, NKAPD1,
EFCAB10, PSPC1, NANS, ZNF572, MARK3, TGFBI, OPTN, MIR760, MIR933, CCAR1, NREP, GRB2, SCAMP3, AC120024.1, CC2D1A, AL356488.2, AL009181.1, ENSG00000242073, FAM86B3P, SNHG1, GUSB, COL4A6, RAB18, MIR3180-4, ENSG00000258665,
DDX11L5, ANXA5, SLC25A26, THAP5, PIEZO2, TMEM183A, EMC6, PRORSD1P, CEBPG, SIKE1, THUMPD2, MTERF4, ZBTB17, ARHGEF10L, ZNF627, ATF2, TACC2, AC087276.2, NAT10, XPNPEP3, EFCAB7, C4orf46, ERBB3, DOLPP1, ING2,
STAT4-AS1, PRKN, TPGS1, PIWIL4, KAT5, PRR15, RPL27, PER3, EBNA1BP2, TRIM5, RECQL, AIRIM, OSCAR, EXOSC2, NCAPH, RPL32, SPMIP6, ANKRD42-DT, TARS1, ENSG00000230955, UBE2C, BAZ1B, ANKRD20A5P, AC116025.2, TBC1D23,
CHRNA5, WDR75, VTI1B, PIGO, CIAO2A, RPGRIP1, HPD, NPHP3-ACAD11, RRP8, SCO2, ILKAP, SLC35F6, DNMT3B, PELI1, PSMD7, NEURL4, LINC02532, ZC3HAV1L, CREB1, SNRNP70, DYNC1LI1, ZNF660, DDHD2, GPBP1L1, CLIC1,
TOR3A, SEMA4C, CCT6B, WDR43, KDM7A, H4C12, NEPRO-AS1, FAAP20, ZC3H12A, EEF2, EPOR, SMIM10L1, RBBP5, ENSG00000259316, SEPTIN7P9, AL050320.1, RNU4ATAC, ZMYND8, ENSG00000279075, PAFAH2, CD22, MIR193BHG, OGFR-AS1, MRPS12, LTBR,
LDHA, CTTNBP2NL, KIF18B, USP4, ENSG00000267518, KCTD14, ENSG00000281311, ZNF529, HPS5, NPW, SLC39A13, DMXL2, C6orf52, IFFO2, MYO5C, ABCD4, ENSG00000226330, MOCS2-DT, PDZK1, EIF1AD, ADGRF3, MSH2, LINC01547, EXOSC8, ZNF649,
NFKBIZ, AC137590.2, SMAD3, ENSG00000260342, ZNF615, HAUS5-DT, SRCAP-AS1, EID2B, MPV17L, SPOPL, PCBP4, CES1, SRSF2, ENSG00000244255, H1-2, CLPP, AL354892.1, AFG2A, GNPAT, PPP3CA, DNAJB6, LINC01820, CEP78, UMPS, ZNF764,
RPS11, PRR14L, MIR378D2HG, POLR1HASP, ENSG00000280417, NR1H3, DNPEP, ZNF234, ST3GAL4, PHF11, ANKRD13C, CCNE2, SNRNP35, ZNF875, WASF2, NSD2, LCLAT1, ENSG00000235790, DCAF13, MASTL, TRUB2, LINC00680, CHRNB4, ABL1, IGDCC3,
UBR2, ENSG00000197670, MTNAP1, USP24, VAMP2, AC005332.4, PACS2, ENSG00000223509, ADCY6, PLXNB1, PGAP2, TMEM143, ENSG00000260018, MEST, MAST2, FLAD1, PTGR2, AL354811.1, DDX24, ZNF833P, RNU5E-1, ZC3H3, RNVU1-28, NCK1-DT, TNRC6B,
PCM1, AC068675.1, NOP9, AMZ2, FXR1, LOC124904048, TRMT5, FANCD2, MAP3K8, TMEM208, AIP, RNH1, BMI1, SERPINB1, ENSG00000230438, RNU6-992P, CREBL2, IRF2BP2, FZD4-DT, BBS4, TYW1, MRPS30-DT, ZNF594, AK6, ENSG00000280302,
RAB3IP, H3-3A, LOC124905119, DHDDS, HEXIM1, NAT8, AC010504.1, KLF16, RAP1GAP, SERPINF2, N4BP1, ETNK2, KLHDC4, CDH23, LCMT1-AS1, POMGNT1, RPS16, ZNF616, ENSG00000265758, COL18A1-AS2, ENSG00000236200, C9orf163, CYGB, S100A4, TMPRSS9,
PFKFB3-AS1, PPP1R14B, ENSG00000253603, ENSG00000260729, ORM1, DEMA1, SLC16A5, TRPC4AP, SUMF2, PLEKHM1, KPNA2, SOS1, LINC00921, HSPA1B, XRCC5, SH2B2, WWP1, USPL1, PIP4P1, GEMIN7, ENSG00000224093, FICD, SMN2, MTHFD2L, IFT56,
C20orf96, LINC01285, KLC4, EXPH5, TCFL5, PSMD14-DT, ABCF1, STK4, GID8, SNORA24, SDC2, RPS10-NUDT3, DDC, ZNF260, DCAF16, SEPTIN1, PAIP2, MAPK13, PITPNM2, SEC22C, VPS25, RDM1P5, EIF2B5, RND2, DMTF1,
PHTF2, LRPPRC, AC022364.1, MRPL22, PTPRG, RPA2, HIBADH, GASK1B, CLSTN1, ECHDC2, GLI1, N4BP2L2, ENSG00000239523, ANAPC5, MYD88, S100A14, ZNF384, PATL1-DT, CTDSP2, CBFA2T2, FAM193A, GCFC2, C4orf33, MAN1A1, ENSG00000267827,
GPX4, TTLL12, MBD2, MSANTD2, SORL1, FOXP4-AS1, SCN9A, SCAND3-AS1, U2SURP-AS1, FCHO1, ENSG00000186184, WWC1, DEPDC5, EXOC7, ANKMY1, ADIPOR2, HSD11B2, BMP2K-DT, THOC5, SNHG11, SF3B4, ID2, LINC02015, IKZF4, LENG8,
MRPS15, MARCHF4, BNIP3L, ENSG00000229666, SPIN1, QTRT2, STRN3, FLJ33534, HIST1H3B, APEX1, RAE1, TAFAZZIN, ZMIZ1, CDAN1, PIERCE1, MICU3, UBE2R2, ENSG00000229112, ZNF684, GPR146, TTC8, CAMK2G, B3GNT8, ENSG00000224358, ENSG00000164616,
FST, ENSG00000283352, MIR4525, SMIM2-AS1, UBQLN4, PIN1, FANCI, RPS4Y1, ARFRP1, TMEM44, SRRD, CYP7A1, PDSS2, AC093503.1, AL109811.4, DNAJC28, LOC124900375, POC1A, TRAK2, ENSG00000283189, CLN6, ENSG00000272677, PLS1, AL512604.3, POGLUT1,
TPM3P9, EIF4A1, ENDOG, PPP1R13L, HNRNPD, HLA-DMA, SIDT2, ENSG00000283219, STAP2, RFX3, AC008738.1, SPHK1, ILDR2, MIGA2, MARCHF6-DT, GINS3, FABP5, WDSUB1, WDR5B-DT, COL1A1, NORAD, USP30, AC083880.1, RN7SL1, MAT2B,
ZDHHC8BP, CES2, OGDH, MIA2-AS1, LOC388282, LRIG3-DT, CHAF1A, FBXO28, ADGRL1-AS1, GON4L, Telomerase-vert, COMMD3, MTF2, ENSG00000228265, AL133551.1, MCEE, NEK2, CREB3L4, ENSG00000249740, CMTM4, JAGN1, H4C5, SNRPC, SYNRG, CFAP418,
EXOC1, RELCH, ENSG00000279140, DBI, IL17RB, PLAGL2, TUBB4B, CXXC5-AS1, FOXC1, BRD10, ZNF134, EMC1-AS1, RPL22, PSMD4, PLA2G4E-AS1, EFHD1, COBLL1, ARID1A, FKBP4, ENSG00000239985, FAM13B, NDRG1, RINT1, FAM20C, EIF5,
NCSTN, ANKFY1, TERT, ALG5, ENSG00000256164, SNORA21, GLIS2-AS1, SFPQ, CHKA, SUCO, ENSG00000154874, ENSG00000278952, STK40, PPP1CA, BRMS1L, ARID1B, MKRN1, ATP5F1B, AC098934.4, ZNF473, PNP, MIR4638, PLEKHA8, BCKDHA, COPS3,
ENTREP3, MORN4, MSMO1, ENSG00000267530, JRKL, MCRIP1, TUBGCP6, POMP, KREMEN2, MAPK8IP2, AC103952.1, ASCC2, PSMA3-AS1, RIMOC1, NXT1, ENSG00000273106, COPB2, LOC124900430, AC116351.2, ACAA2, RAD17, SPATA6L, TMED7, PTGR3, BRD9,
THOC1, P2RY2, BCDIN3D-AS1, USE1, MIR1538, AC091045.1, ENSG00000260170, PTCD3, RNF126, ENSG00000225173, PPP1R21, LOC107984643, N4BP2L1, BZW2, RNF19A, CBX3, ENSG00000263307, SMARCD2, ARMCX3, AC005523.1, ARMC6, WDCP, PSMB6, CLHC1, EHD1,
CNTD1, UBALD1, ABCA1, CSAD, POMZP3, CLTCL1, ZNF653, RAB11FIP4, ADNP2, NARF-AS2, IRF3, SETD2, ENSG00000144455, RPL29, LUCAT1, EML2, ZNF565, UBE2Z, SLC12A5, S100A16, PHTF1, DNTTIP2, MCM2, MPZL3, REXO4,
VSNL1, GPCPD1, UROD, ZSCAN9, ENSG00000269054, NALF2, VMA12, GCAT, DNAI4, HMGB3P22, ENSG00000244619, NELFCD, FAM86GP, PMS2CL, SDF2, FBXO38, POLR1F, TRIM65, RPS21-DT, HIVEP2, PDE6D, ENSG00000203761, C12orf76, PVR, TMA16,
CASKIN2, POLE2, ACE2, LDB1, CCDC183, SLC25A25, FSIP1, FERMT1, SH3D19, VRK1, DLAT, INKA2, PXK, ENSG00000272195, ISX, UBE3C, TIPARP, NEK1, NEURL2, MAPK6-DT, MRPS25, DDB1, SOWAHB, AC010761.6, ENSG00000250362,
PDXDC2P, PCSK9, FBRS, ATXN7, AOX1, ENSG00000279925, BORCS7, ZNG1A, MAP3K12, POLN, YPEL3-DT, NUSAP1, ENSG00000282206, ENSG00000258982, MAPDA, ANP32B, ALDH16A1, MRPL15, ZFHX2, MIR301B, TMEM91, POFUT3, MTFP1, ZNF398, KIFC3,
PCK1, ENSG00000215483, IKZF5, ATF6-DT, LINC00857, RNVU1-7, CCND3, STK4-DT, RACK1, HEYL, ZNF25-DT, ENSG00000263212, ZNF517, PSMC5, FAM149B1, BMS1P4, ACSL4, AC092720.1, BFSP1, COMMD9, TM4SF1-AS1, GOLGA4-AS1, AC074327.1, MMAB, AC128709.1,
ERN1, PRSS27, EIF2D, ZNF460-AS1, PDE4DIPP6, NUFIP2, HSPD1, TWNK, AC022916.1, UTP6, ENSG00000267334, ENSG00000265008, EPB41L1, MIR7-3, SNORA80B, NOC4L, ESRRA, TTC39A, ZNF236, RPS6KB2, DLGAP4-AS1, STX5, MLEC, MARS2, CCNI,
GPR155, UPP2, BTBD2, SDE2, LOC122526780, CCDC92, ZMAT3, ENSG00000261423, ZNF286A, ZC3H11A, MPV17L2, MIR4512, AC124067.4, NR2C2, UBIAD1, AL139384.2, ADAM22, SGK2, GALNT11, UBXN11, ENSG00000245059, ENSG00000268870, ARMC2, LAPTM4B, CASP8AP2,
ORMDL3, ENSG00000272269, RFC1, AC112907.3, SLC38A5, ENSG00000236816, SEC61G-DT, KLHL28, AP001178.1, CARF, TMED4, ZNF574, LOC101927687, TRIP13, SUPT3H, RRAGC, KBTBD4, RHOQ, NCK1, CHSY1, TAF1C, ANGPTL8, RPS19, UBE2Q2, SLC7A11

Factor: DMAP1 (DNA methyltransferase 1 associated protein 1)
